Organism: Candida tropicalis MYA-3404
Source: Gene Ontology annotations
Aspect: molecular function
Evidence codes: IEA electronic annotation

Genes annotated directly (2):
- CTRG_02267 (uncharacterized protein): enables, IEA
- CTRG_03240 (U2 snRNP complex subunit): enables, IEA

GO term: snRNA binding
Binding to a small nuclear RNA (snRNA).
Identifier: GO:0017069
Synonyms: small nuclear RNA binding
Parent terms: is a RNA binding
